Organism: Xenopus tropicalis
Source: Gene Ontology annotations
Aspect: molecular function
Evidence codes: IEA electronic annotation

Genes annotated directly (1):
- sdha: enables, IEA

GO term: succinate dehydrogenase (FAD) activity
Catalysis of the reaction: FAD + succinate + H+ = fumarate + FADH2.
Identifier: GO:0160308
Parent terms: is a succinate dehydrogenase activity
